# increased circulating progesterone level

Organism: Mus musculus (genes given as human orthologs)
Source: Harmonizome dataset MPO Gene-Phenotype Associations
Set type: phenotype
Association: gene-phenotype associations from phenotyping studies of knockout mice
Measurement: association by various assays depending on phenotype

increased blood concentration of the antiestrogenic steroid released by the corpus luteum that stimulates the uterus to prepare for pregnancy (Mammalian Phenotype Ontology, MP_0005186)

Genes (8):
CLOCK, GNRH1, PTGS1, NOS3, CBS, AKR1C3, MBOAT4, HPGD

Link: http://www.informatics.jax.org/searches/Phat.cgi?id=MP:0005186
